Organism: Mus musculus
Source: Gene Ontology annotations
Aspect: biological process
Evidence codes: IDA direct assay; IEA electronic annotation; ISO sequence orthology; ISS sequence or structural similarity

Genes annotated directly (7):
- Opa1 (OPA1, mitochondrial dynamin like GTPase): involved in, ISO
- Msto1 (misato 1, mitochondrial distribution and morphology regulator): involved in, ISO
- Mfn1 (mitofusin 1): involved in, ISO
- Pld6 (phospholipase D family member 6): acts upstream of or within, ISO
- Prkn (parkin RBR E3 ubiquitin protein ligase): involved in, IEA; ISO
- Yme1l1 (YME1-like 1 (S. cerevisiae)): involved in, IDA PMID:33237841; IEA; ISO
- Mief1 (mitochondrial elongation factor 1): involved in, ISS; IEA; ISO

GO term: positive regulation of mitochondrial fusion
Any process that increases the frequency, rate or extent of merging of two or more mitochondria within a cell to form a single compartment.
Identifier: GO:0010636
Parent terms: is a regulation of mitochondrial fusion; is a positive regulation of organelle organization; is a positive regulation of developmental process
Regulates: positively regulates mitochondrial fusion
